Organism: Homo sapiens
Source: Gene Ontology annotations
Aspect: biological process
Evidence codes: ISS sequence or structural similarity

Genes annotated directly (1):
- FGFR2 (fibroblast growth factor receptor 2): involved in, ISS

GO term: branching involved in labyrinthine layer morphogenesis
The process in which the branches of the fetal placental villi are generated and organized. The villous part of the placenta is called the labyrinth layer.
Identifier: GO:0060670
Parent terms: is a embryonic morphogenesis; is a morphogenesis of a branching epithelium; part of labyrinthine layer morphogenesis
